Cerebral Aqueductal Stenosis MP:0002958
Mus musculus, Enrichr library MGI Mammalian Phenotype Level 4 2024

Set type: genes associated with a phenotype
Resource: http://www.informatics.jax.org/

Genes (9):
- Cfap206 (cilia and flagella associated protein 206)
- Smarcb1 (SWI/SNF related BAF chromatin remodeling complex subunit B1)
- Bicd2 (BICD cargo adaptor 2)
- Rfx4 (regulatory factor X, 4 (influences HLA class II expression))
- Sptan1 (spectrin alpha, non-erythrocytic 1)
- Katnip (katanin interacting protein)
- Ulk4 (unc-51-like kinase 4)
- Rnd3 (Rho family GTPase 3)
- Ccdc85c (coiled-coil domain containing 85C)
